Factor: CG10669 (uncharacterized protein)
Species: Drosophila melanogaster
Database: GTRD 18.06
Method: at least one ChIP-seq meta-cluster of the factor in the promoter, -1000 to +100 bp from the transcription start site

Bound genes (867):
His3.3B, Fsn, CG13126, CG32195, l(3)04053, asRNA:CR45682, TRAM, Rtel1, RpL23, CG31778, gce, M1BP, RluA-1, CG10413, fz3, Sk2, tral, CG2608, chb, Svil, CG1635, sky, Fmo-1, Pax, Helz,
Tsp3A, Nepl20, Ide, CG7988, CG12541, mEFTu1, raskol, RpL10Ab, Mnat9, tRNA:Tyr-GTA-1-8, mir-4962, stg, lncRNA:CR43704, Srp72, CG12206, U2af50, CG9948, CG13047, tyn, org-1, sds22, Fmo-2, Swt1, CG34038, lncRNA:CR44605,
Coq7, CG3961, Gbs-76A, CG18507, Obp99b, Irbp18, pont, Ype, mRpL23, Sptr, CG34056, CG17896, CG9981, chas, sha, Cht11, fkh, CG17982, Nmda1, CG6891, Ttc19, CG14435, dnd, ec, Msp300,
Cp190, RhoBTB, osp, CG42747, CG15211, CG4914, CG43814, CG17104, Pdxk, Syx4, Trp1, CG15529, IntS4, rt, Osi24, CG8142, asRNA:CR44996, lncRNA:CR44721, cmb, lncRNA:CR44149, snoRNA:Psi28S-2626, Ubr3, CG1907, snoRNA:Psi18S-920, Ns2,
RhoGAP19D, CG12643, lncRNA:CR44893, CG31789, Cyp4d20, Eogt, MED31, Adgf-A2, CG10660, asRNA:CR44429, Etfb, lin-52, yin, spz3, lncRNA:CR31044, Reph, CG7896, Drat, CG44569, mRpS2, FBgn0033356, CG2258, phr6-4, Reg-5, mlt,
CBP, Brf, Hs3st-A, Cpr72Eb, CG13931, Vinc, lncRNA:CR46090, CG34221, px, CG4116, CG43658, Lpin, l(1)G0320, ds, CG14100, tRNA:Met-CAT-1-2, Alh, SNRPG, mthl9, stv, CG3603, for, Taf2, PHDP, nebu,
lncRNA:CR43940, CG17075, Mcad, CG5757, CG45544, CG1632, CG15019, CG8036, tRNA:Tyr-GTA-1-7, Kah, tnc, magu, CG2816, Src64B, CG12935, Dp, CG5555, Acbp1, FBgn0021818, P5CDh1, sp3, jar, pdgy, Ptpmeg2, Dpp10,
CG32369, out, CG11964, mtgo, eIF4EHP, Amun, FBgn0086031, trol, GNBP3, eIF2Bbeta, ebd2, Bacc, Lip4, CG32196, CG4408, HisCl1, par-6, Traf4, lncRNA:CR44713, GstT4, PTPMT1, lncRNA:Hsromega, CG1792, Obp83g, PNPase,
Agxt, FBgn0019643, lncRNA:CR45984, PKD, Spred, Rme-8, CG33181, mrt, Chchd2, E(spl)m7-HLH, Mad, fray, CngA, lncRNA:CR42794, IntS6, Rab5, RpS28b, sty, CG3638, sea, SkpA, CG3356, CG6178, regucalcin, CG3552,
Tom7, CG4338, dlg1, CG7849, tank, futsch, trh, betaggt-I, CG34377, CG7694, Duox, shep, asRNA:CR43257, lncRNA:CR44547, ed, GAPcenA, ct, crc, CG7737, CG45065, CG9399, Wdr24, MRP, Fatp2, Hsp83,
spi, cic, ERR, lncRNA:CR44810, blw, Rnp4F, CG42784, lncRNA:CR44339, dnc, rau, CG4709, ATPsynCF6, CG3609, CG43783, CG15784, GV1, RpS15, Polr3E, Pyroxd1, RpS7, CG13082, lncRNA:CR43287, Acn, Pfrx, CG13631,
lncRNA:CR44867, CG7182, dx, lncRNA:CR44699, aos, CG10077, mts, Ppcs, RasGAP1, Jheh1, CG5541, PCB, CG10165, swa, FBgn0264816, htl, Hibch, CG9338, mir-276a, CG5910, nw, lncRNA:CR44502, Lkb1, sdt, CG10713,
tRNA:Leu-CAA-2-2, lncRNA:CR44971, CG8736, Atpalpha, CG6565, Oat, X11Lbeta, Nup35, CG10962, MFS10, cnc, CG8419, CG10467, CG1888, bves, lncRNA:CR43700, PIG-Q, bip1, PIG-G, lncRNA:CR44537, CG10628, CG5098, mthl1, CG1812, CG6044,
CG3437, Gdap2, bbg, lncRNA:CR44712, Pak, Hpf1, CG11151, Csp, CG1628, CG14434, CG9743, aph-1, ZnT77C, Alp12, sm, Sirt6, C1GalTA, Grip71, lncRNA:CR44635, sug, fw, tRNA:Gln-TTG-2-1, CAP, CG1607, CG32182,
CG7536, CHMP2B, CG45064, CG4199, CG42699, CG17294, OtopLa, CG16721, St2, Fer3, melt, prage, CG46314, lncRNA:CR43963, Rsbp15, CG42353, PPO3, CG13204, ReepA, SP2353, prtp, CG44838, Cnep1r2, Snx21, Top1,
Pdrg1, Rhp, CG5254, Idh3g, REPTOR, CG3699, ASPP, Rgk2, CG14965, CG13566, MYPT-75D, Syx1A, Adck1, Tsp42El, GstZ2, CG13390, bowl, Tango2, E23, spri, mRpL41, RhoGAP16F, Piezo, Hs6st, CG12093,
lncRNA:CR43126, JMJD7, Rubicon, POSH, asRNA:CR46005, lncRNA:CR44299, jbug, tRNA:Glu-CTC-3-1, Zasp52, Ino80, msi, CG13531, RpS19a, CG3342, l(2)34Fd, CG1602, app, Tak1, Pgant9, Mer, CG14207, sti, CG15390, CG4927, CalpB,
CG31145, Seipin, Csk, MFS18, lncRNA:CR45419, blot, ver, sw, AnxB10, CG30411, Phyhd1, RpL32, Sarm, CG9784, Agpat1, FBgn0053199, RpL39, lncRNA:CR44091, blow, CG6927, lncRNA:CR44760, Dtwd2, salr, Atg4b, CG1227,
CG32816, CG34206, CG46308, CG32687, Nadk1a, CG9815, CG17778, cv-d, E(spl)mdelta-HLH, Lamtor3, Ets96B, lncRNA:CR43716, lncRNA:CR32660, stumps, CG15628, CG4860, Nepl19, Btk, Hexo2, gro, CG4558, scny, Fkbp14, FBgn0028336, orion,
Mgstl, CG4496, CG32512, asRNA:CR44293, SLC5A11, CG12075, Usp30, capu, Mec2, CG11145, Stt3A, elav, CG15894, Chro, FBgn0259700, AMPdeam, CG34398, CAH3, CG8202, CG12194, Pdp, CG1142, cag, sff, PIG-F,
CG2930, CG32137, slx1, CG15237, spidey, CG1785, MED15, Act5C, rdgC, Ugt302E1, Smg5, Poxm, senju, TP53INP, CG6602, CG33116, Paics, CG14015, CG3009, Atg18a, Dsp1, lncRNA:CR44503, CG5611, prd1, orb2,
H2.0, Tet, CG5001, lncRNA:CR45640, CG13018, CG4829, mir-2491, jing, CG42240, Bdp1, psq, CG8100, rdgB, Ca-alpha1T, Ran, CG9004, lncRNA:CR45906, Ugt302K1, CG4743, CG18735, Ac13E, Gprk2, lncRNA:CR43644, Fbxl4, Rtca,
asRNA:CR43243, lncRNA:CR44709, tutl, CG1523, MED25, Cnx99A, CG32100, CG34316, Xe7, Lmpt, CG13737, Fhos, Tsp5D, pico, deltaCOP, Dh31-R, aspr, Ac78C, E(z), mal, CG15646, CG17726, Lon, CG13919, Aptx,
CG42671, Moe, mbl, Ent2, asRNA:CR44512, Fer1HCH, CG13921, CG2004, Ucp4A, APP-BP1, dmGlut, CadN, jigr1, lncRNA:CR32636, Ada3, mgl, RpS14b, lncRNA:CR44222, amon, Setd3, RPA1, CG14502, CG13058, CG42524, Fbw5,
CG31431, bib, CG10433, grp, Rab39, lncRNA:CR46036, HP6, Hsdl2, Vha100-2, pnut, cpo, CG12998, FBgn0265191, CG34126, Magi, CG9921, mir-8, gish, loj, gammaTub23C, nej, Mcm2, aru, NK7.1, CG11523,
Sox14, CG5758, SNF4Agamma, CG8188, Atg2, Tob, Takl1, bi, Cyp6a16, CG13016, Rrp1, Faf2, Ugalt, Dpit47, lncRNA:CR44619, GrlHz, asRNA:CR46264, CG42268, tth, alphaCOP, pod1, wrd, RpL7A, CG32264, CG31807,
Msr-110, lncRNA:CR44681, Acadvl, Nrx-1, larp, ph-p, SCaMC, CG14984, Ank2, DCP2, Phf7, lncRNA:CR42657, rdx, CG18428, ND-ASHI, CG11597, Rtnl1, zormin, lncRNA:CR43837, CG13501, RpL37A, bbx, Atet, CG8306, Mal-A5,
CG31174, scaRNA:MeU5-C46, CG8034, mars, CG13085, Sidpn, asRNA:CR42254, pigs, CG8892, Elp5, CG8483, CG18622, CG15771, CG1640, Fer2LCH, CG3655, Pal1, trio, Pih1D1, CG5946, alt, NetA, MESR4, Mhcl, DNaseII,
CG12942, CG3777, twz, dpr20, wech, CG12316, CG34417, mamo, FBgn0036999, CG8420, CG9890, wtrw, dpr14, CG4297, asRNA:CR43469, Hrd3, fws, PolD2, CG9775, Ssl1, IntS11, Edem1, CG43736, Hsc70-5, FBgn0265180,
CG42260, lncRNA:CR44775, snoRNA:Psi18S-1377a, mip130, lncRNA:CR44620, l(2)k01209, l(2)k09848, CG10738, Sox21b, js, tmod, lncRNA:CR45595, cu, CG42694, Rack1, asRNA:CR46044, nrv1, tou, yps, CG7943, CG13038, wkd, nord, lncRNA:CR45168, chif,
CG10428, BEAF-32, Tmf, CR15345, Ldh, CG31808, lncRNA:CR45650, Atg17, AsnS, CG10555, Rap2l, Dus2, Mtl, moody, tRNA:Val-TAC-1-1, CG5805, CG10747, row, lncRNA:CR45973, brwl, Argk1, sdk, Trmt6, CG11710, CG9147,
shop, CG2772, cry, CG32982, CG32115, CG2246, Karl, Hex-A, CG7369, lncRNA:CR45243, Inx2, lncRNA:CR45820, CG34117, loco, lncRNA:CR33218, CG10694, asRNA:CR45868, p38a, CG18476, lncRNA:CR44636, CG13933, Gcn5, CG11041, Dus3, CG7601,
ND-75, CG1647, CG8531, lncRNA:CR44498, lncRNA:CR45668, RIC-3, Timp, CG8079, Gapdh2, lncRNA:CR43434, Sou, CG10584, CG6330, RpL18A, lncRNA:CR45352, E(spl)m3-HLH, Fili, Hmt4-20, GstE13, DIP1, CG7183, CG15822, CG9522, Cht7, Rdh1,
CG1208, pes, Wdr37, mRpS10, lncRNA:CR34335, MAPk-Ak2, Hers, CG7627, lncRNA:CR43650, Tcs5, Ids, Pal2, CG3842, CG4586, PpN58A, Rok, Sdb, CG7789, CG4766, ana, RpS5a, mRpL24, cib, Kal1, Cyp310a1,
CG1662, CG11655, CG42394, CG31075, htk, Apoltp, CG9737, CG1275, CG32767, CIA30, Mon1, lama, Sqor, Pkn, Tina-1, Mkp3, Art3
